Set: myosin filament assembly (GO:0031034)
Species: Caenorhabditis elegans
Database: WormEnrichr library GO Biological Process GeneRIF Predicted zscore
Set type: genes predicted for the term from their co-expression with genes already linked to it

Genes (199):
mel-28, Y75B8A.6, phkb-1, cpsf-1, rga-9, rga-4, vbh-1, lat-1, vgln-1, wdfy-3, cmtr-1, fhip-1, pqn-41, ttc-7, magu-1, sma-9, hrpr-1, uso-1, smc-4, C06B8.7, attf-3, tln-1, H05C05.1, dcaf-1, B0511.12,
spc-1, copa-1, epg-5, afd-1, rbc-2, tat-5, vab-1, vps-15, cbp-1, plx-1, trr-1, egl-27, hpo-11, cnt-2, epi-1, pifk-1A, unc-44, R148.3, slmp-1, src-1, tsct-2, Y75B8A.13, vab-10, apc-17, mrck-1,
rme-8, zfp-1, pole-1, grdn-1, depd-5, bltp-2, pezo-1, T24B8.7, rle-1, rin-1, prp-8, unc-40, top-3B, sma-1, ubr-1, npp-3, M03C11.3, top-2, psme-4, wnk-1, vps-50, Y32H12A.8, dip-2, hum-2, gyf-1,
ubr-4, pqn-87, Y54E2A.4, mig-38, cand-1, rig-4, hmp-1, vps-13D, cogc-1, lrp-2, Y48G1C.8, pqn-20, agef-1, ego-2, mtm-5, hecd-1, cdh-4, bris-1, gck-4, gbf-1, gex-3, scpr-1, rhgf-3, gap-3, copb-2,
npp-6, dgk-4, nhl-2, spk-1, F54B3.1, Y50D7A.8, pld-1, zyg-8, zfr-1, mask-1, vps-11, snf-6, ssl-1, phka-1, F46H5.4, tcer-1, wve-1, sam-10, snrp-200, R06F6.8, gei-8, tol-1, par-1, ZK688.5, npp-14,
pad-1, taf-6.2, xrn-1, sfa-1, mtm-10, sel-2, zyg-9, csk-1, F39C12.1, rde-12, lst-6, chd-7, Y39A1A.22, dock-11, fln-2, chc-1, let-711, dhc-1, emb-4, let-765, F07C6.4, npp-7, ecps-1, lam-2, rike-1,
tsg-101, dys-1, him-1, laf-1, unc-33, unc-116, ten-1, let-526, tftc-1, scc-2, pis-1, hgap-2, atm-1, unc-70, xpd-1, scc-3, set-16, rbc-1, lpd-3, lin-36, osg-1, M01B12.4, denn-4, daf-2, smc-3,
ppm-1.D, larp-1, F55F10.1, ama-1, cip-2A, par-4, lin-13, sec-16A.1, sup-37, dhhc-8, crb-1, arid-1, mel-11, let-363, frl-1, ints-1, max-2, Y71G12B.13, sax-7, rsks-1, zoo-1, par-3, eel-1, smgl-1
